PCED1B-AS1 (Homo sapiens): relations recorded in curated interaction databases

PCED1B-AS1 interacts with APEX1 (BioGRID) [PMID 28986522].